Relations of Homo sapiens SLC22A12 in curated interaction databases, through Pathway Commons

SLC22A12 interacts with ATP5F1B (IntAct/BioGRID) [PMID 28514442]; NDUFA13 (IntAct/BioGRID) [PMID 24344204]; PDZK1 (BioGRID/HPRD) [PMID 14531806]; SMAP2 (IntAct/BioGRID) [PMID 28514442, 33961781].